Transcription factor: ZNF423 (zinc finger protein 423)
Species: Homo sapiens
Database: ChEA3 tissue library, lung
Content: genes co-expressed with the factor in samples of this tissue

Co-expressed genes (300):
NKD1, ROBO2, FREM1, PTPRD, TMEM132C, PRDM6, ABCA8, TGFB3, DCHS1, DACH1, PIEZO2, APLNR, PCDH12, PTH1R, MEOX2, TBX4, LIFR, CYYR1, RASL12, GDF10, STAB2, RSPO2, FGD5, CD34, DIPK2B,
TCF4, LYVE1, ADGRB3, KDR, NYNRIN, SHROOM4, CD93, COL6A6, PREX2, CDH5, PTCH1, PEG3, UNC5C, KLHL3, WNT2, CACNA1C, ADGRL2, PGR, ITGA8, LDB2, ENPEP, COLEC12, SEMA6A, SETBP1, ARHGAP28,
SLIT3, SCN7A, COL14A1, NAALAD2, ABI3BP, FREM2, IGSF10, GUCY1A2, RHOJ, SOX5, SPON1, GAB1, FAT4, FBLN1, MMRN2, CDO1, PRDM11, GPC3, EMID1, COL21A1, FZD4, A2M, FAM13C, ROBO4, EDNRA,
HECTD2, ARHGAP31, VSTM4, PLXDC2, ZNF662, GARRE1, NOTCH4, KCTD12, NFIB, MYH10, BMP5, ECM2, APCDD1, TEK, STARD9, ERG, ADH1B, SASH1, ADCY4, TCF21, NHSL1, ABCA6, DAAM2, HSPA12B, PTPRB,
TNXB, ZEB2, FMNL3, GAS7, ACVRL1, BMPR2, LAMA2, ARMCX4, BCL6B, RUNX1T1, RASIP1, CHRDL1, JAM2, C1QTNF7, SLIT2, DOCK6, CALCRL, TLE2, LAMA4, MYH11, GFRA2, PLEKHG1, RBMS2, SULT1E1, PEAK1,
FRY, CSRNP3, TNS1, CPXM1, NREP, TTC28, HEPH, ZNF704, GATA5, SORBS1, DOCK4, HECW2, KCNK3, SPARCL1, HMCN1, FAM162B, NID1, KAZN, PCDH17, LHFPL6, KANK2, CXCL12, ZNF300P1, SMOC2, SYNE3,
ZNF532, DMD, EDNRB, PLAGL1, FHL1, EGFL6, FBN3, EPB41L2, ITGA9, ACE, FLT4, IL33, AGTR1, CLEC14A, C7, ACSS3, LTBP4, PGM5, AXIN2, TRIM71, LARGE1, GRIA1, PLEKHH2, PPP1R12B, ABCA10,
FZD1, CDH23, SOX7, PRELP, EFCC1, AOC3, GATA6, ARHGEF15, STXBP6, PARD3B, EBF2, HEYL, LIMD1, BMPR1A, VWF, HYDIN2, DENND2A, RGS7BP, PTPRG, TNS2, KALRN, FBXL7, LSAMP, TRIL, MECOM,
ZNF711, OLFML1, SULT1C4, PODN, TBX5, ADAMTSL2, SMAD4, PALD1, RBMS3, QKI, RXFP1, TSHZ2, DPYSL2, ST6GALNAC3, LMCD1, FLT1, ACACB, MAGI1, CGNL1, ZNF608, SIK2, ANK2, IGF1, MGAT3, ENPP2,
STARD8, DCN, PRDM16, OGN, ADGRL3, MPDZ, DDX17, SH3D19, HPSE2, GOLGA8N, SHE, NHSL2, ITIH5, COL24A1, VASH1, GHR, DISP1, GRK3, GLI3, MEF2A, NFASC, PCDHGB7, PLP1, ANGPTL1, ARAP3,
CTDSP2, IL1R1, AFAP1L1, PDZRN3, RAPGEF5, CNTN3, MAML2, GSTM2, GPRASP1, RP5-1052I5.2, TACC1, LEPR, PLXNA2, CCDC8, CACHD1, DLC1, TRPC6, NXPH3, HLX, SNED1, CPXM2, BMPER, TIE1, PLXND1, ADAMTS15,
RERE, ZBTB37, KCNT2, GIMAP8, DNAAF9, NPR1, MAF, RGL1, UBN2, AGO3, ABCA9, NAIP, THSD1, TIMP3, ZNF445, ADAMTS4, SPATA6, EPAS1, PDZD2, ZMIZ1, SLC1A2, PODXL, FGFR2, PLPP3, ARPIN
